Organism: Homo sapiens
Source: Enrichr library CellMarker Augmented 2021
Set type: marker genes of a cell type
Resource: http://biocc.hrbmu.edu.cn/CellMarker/

Genes (100):
- C6orf132 (chromosome 6 open reading frame 132)
- SERINC2 (serine incorporator 2)
- AP1M2 (adaptor related protein complex 1 subunit mu 2)
- EPCAM (epithelial cell adhesion molecule)
- OVOL2 (ovo like zinc finger 2)
- CNKSR1 (connector enhancer of kinase suppressor of Ras 1)
- CAPN1 (calpain 1)
- ESRP1 (epithelial splicing regulatory protein 1)
- CRB3 (crumbs cell polarity complex component 3)
- CDC42BPG (CDC42 binding protein kinase gamma)
- LAD1 (ladinin 1)
- C1orf116 (chromosome 1 open reading frame 116)
- PRSS8 (serine protease 8)
- LAMC2 (laminin subunit gamma 2)
- EPN3 (epsin 3)
- OVOL1 (ovo like transcriptional repressor 1)
- LSR (lipolysis stimulated lipoprotein receptor)
- KDF1 (keratinocyte differentiation factor 1)
- CDH1 (cadherin 1)
- GJB3 (gap junction protein beta 3)
- MST1R (macrophage stimulating 1 receptor)
- CRACR2B (calcium release activated channel regulator 2B)
- TACSTD2 (tumor associated calcium signal transducer 2)
- RBBP8NL (RBBP8 N-terminal like)
- JUP (junction plakoglobin)
- RHOD (ras homolog family member D)
- PRRG2 (proline rich and Gla domain 2)
- BAIAP2L1 (BAR/IMD domain containing adaptor protein 2 like 1)
- DSG2 (desmoglein 2)
- NR2F6 (nuclear receptor subfamily 2 group F member 6)
- SDC1 (syndecan 1)
- CBLC (Cbl proto-oncogene C)
- PPP1R13L (protein phosphatase 1 regulatory subunit 13 like)
- GRB7 (growth factor receptor bound protein 7)
- SPINT1 (serine peptidase inhibitor, Kunitz type 1)
- ARHGEF16 (Rho guanine nucleotide exchange factor 16)
- MISP (mitotic spindle positioning)
- ELMO3 (engulfment and cell motility 3)
- TMEM54 (transmembrane protein 54)
- SMPDL3B (sphingomyelin phosphodiesterase acid like 3B)
- CHMP4C (charged multivesicular body protein 4C)
- C11orf52 (chromosome 11 open reading frame 52)
- EPHB4 (EPH receptor B4)
- ITGB4 (integrin subunit beta 4)
- SOWAHB (sosondowah ankyrin repeat domain family member B)
- TEAD3 (TEA domain transcription factor 3)
- CLDN7 (claudin 7)
- LAMA5 (laminin subunit alpha 5)
- PKP3 (plakophilin 3)
- SSH3 (slingshot protein phosphatase 3)
- RAB25 (RAB25, member RAS oncogene family)
- MUC1 (mucin 1, cell surface associated)
- SACK1H (scaffolding CK1 anchoring protein H)
- PAK4 (p21 (RAC1) activated kinase 4)
- WFDC2 (WAP four-disulfide core domain 2)
- B3GNT3 (UDP-GlcNAc:betaGal beta-1,3-N-acetylglucosaminyltransferase 3)
- EPS8L1 (EPS8 signaling adaptor L1)
- TSPAN1 (tetraspanin 1)
- KRT8 (keratin 8)
- GPR39 (G protein-coupled receptor 39)
- ATP2C2 (ATPase secretory pathway Ca2+ transporting 2)
- C1orf210 (chromosome 1 open reading frame 210)
- BICDL2 (BICD family like cargo adaptor 2)
- TFF1 (trefoil factor 1)
- FOXA1 (forkhead box A1)
- ELF3 (E74 like ETS transcription factor 3)
- EPS8L2 (EPS8 signaling adaptor L2)
- PRSS22 (serine protease 22)
- AGR2 (anterior gradient 2, protein disulphide isomerase family member)
- PRR15 (proline rich 15)
- MAL2 (mal, T cell differentiation protein 2)
- SCNN1A (sodium channel epithelial 1 subunit alpha)
- DSP (desmoplakin)
- NHSL3 (NHS like 3)
- EVPL (envoplakin)
- PERP (p53 apoptosis effector related to PMP22)
- MAPK15 (mitogen-activated protein kinase 15)
- NECTIN2 (nectin cell adhesion molecule 2)
- LLGL2 (LLGL scribble cell polarity complex component 2)
- ESRP2 (epithelial splicing regulatory protein 2)
- FLOT2 (flotillin 2)
- TJP3 (tight junction protein 3)
- SPDEF (SAM pointed domain containing ETS transcription factor)
- SFN (stratifin)
- TNK1 (tyrosine kinase non receptor 1)
- RIPK4 (receptor interacting serine/threonine kinase 4)
- KRT7 (keratin 7)
- TMEM125 (transmembrane protein 125)
- SP6 (Sp6 transcription factor)
- TMEM61 (transmembrane protein 61)
- CLDN3 (claudin 3)
- ERBB2 (erb-b2 receptor tyrosine kinase 2)
- CLDN4 (claudin 4)
- BCAM (basal cell adhesion molecule (Lutheran blood group))
- KRT19 (keratin 19)
- ENTPD8 (ectonucleoside triphosphate diphosphohydrolase 8)
- C19orf33 (chromosome 19 open reading frame 33)
- S100A14 (S100 calcium binding protein A14)
- KRT18 (keratin 18)
- PRR15L (proline rich 15 like)

Gene set: Epithelial cell:Mammary Epithelium
